# mitotic nuclear bridge midzone membrane domain

Organism: Candidozyma auris
Source: Gene Ontology annotations
Aspect: cellular component
Evidence codes: IEA electronic annotation

A nuclear membrane part at the midzone of the mitotic nuclear bridge. The midzone forms a bulge that is enriched in nuclear pores that lack baskets.

Genes annotated directly (3):
- B9J08_000332: located in, IEA
- B9J08_004700: located in, IEA
- B9J08_005016: located in, IEA

Identifier: GO:0140599
Parent terms: is a cellular anatomical structure; part of mitotic nuclear bridge midzone
